Organism: Homo sapiens
Source: Enrichr library Virus-Host PPI P-HIPSTer 2020
Set type: human proteins that interact, or are predicted to interact, with a virus or viral protein
Resource: http://phipster.org/

Genes (89):
ADGRA3, ALPK2, ALPK3, APP, ARRB2, ATM, ATP1B1, B2M, BAG3, CALR, CBX5, CD200R1, CD8A, CEACAM16, CEACAM21, CLMP, CSNK2A1, DTX3, EGFR, EP300, EPHA7, EPS15, ESAM, EZR, FASLG,
FCRL5, FCRLA, FLNA, FLNC, FN1, GRB2, HEPACAM, HGS, ICAM5, IGSF5, IGSF8, IL1B, IL1RAP, IL1RN, IL36G, IL38, ITGA4, JAM2, KALRN, KAZALD1, LILRB1, LRRC24, LSAMP, MYBPHL, MYH9,
NPM1, NRG2, PFAS, PSMD4, PTPRF, RAPH1, RB1, RBL1, ROR2, SFN, SIGLEC11, SIGLEC6, SIGLEC8, SIRT1, SMAD3, SPEG, SRC, SRPK2, STAT1, STAT3, SUMO2, TMIGD1, TP53, TRIB3, TTN,
TUBB, UBC, UBD, UIMC1, USH2A, VARS1, VCAM1, VCPIP1, YWHAB, YWHAE, YWHAG, YWHAH, YWHAQ, YWHAZ

Gene set: Ectromelia virus ERPV IL-1 beta receptor
